# proton motive force dependent protein transmembrane transporter activity

Organism: Pseudomonas aeruginosa PAO1
Source: Gene Ontology annotations
Aspect: molecular function
Evidence codes: IBA biological aspect of ancestor

Catalysis of the transfer of proteins from one side of a membrane to the other. Transportation is dependent on pH gradient across the membrane.

Genes annotated directly (2):
- tatB (sec-independent translocase): enables, IBA
- tatC (transporter TatC): enables, IBA

Identifier: GO:0009977
Synonyms: arginine targeting transmembrane transporter activity; delta-pH-dependent protein transporter activity; pH-dependent protein transporter activity; twin-arginine targeting transmembrane transporter activity
Parent terms: is a transmembrane protein transporter activity; is a secondary active transmembrane transporter activity
